Organism: Homo sapiens
Source: Enrichr library TISSUES Curated 2025
Set type: genes or proteins expressed in a tissue or cell type
Resource: https://tissues.jensenlab.org/Search

Genes (225):
GNL2 KDM5B SRXN1 HMMR TUBG1 TFAP2C LMO4 SPNS1 ETV5 TUBB PA2G4 VIM RXRB SLC2A5 IMMT EIF3E TNKS2 NOTCH2 ZNF202 RIC3 SFXN4 RER1 PHF19 ADAM15 PTP4A1
ENAH BLID EIF3A COPRS CCDC134 LASP1 RPLP2 CCNT1 PGR RRM2 FN1 MATR3 TPD52L1 CANT1 MMP13 PTBP1 PEPD TP73 TRPC4AP NHSL3 FIBP EBAG9 LRRC59 SNCG GEMIN2
ICE2 GLS2 NSUN5 KRIT1 NUPR1 CHRFAM7A PIAS3 STK4 TFAP2B RARB WWP1 HNRNPC SH2B1 STK24 OTUD4 TMEM238 USP15 CENPF PDCD11 PPP2R5A TTC29 SRPRB OGDH TRIM24 TPM3
TIMP3 STC2 SP100 PMPCA TBX3 ABCG2 RPS12 HMGB1 ADAM9 PDIA3 MDM4 BPHL RNF31 PACSIN3 POU5F1B ING1 TFF1 LARP1 CDK1 HNRNPK ESR1 SRGAP2C UAP1 IKBKG SLC23A1
DNAJC11 MAGED2 NONO INSIG1 WNK1 PRLR SLC3A2 PTP4A2 S100A11 PSMD6 ANGEL1 GPSM1 NDUFA13 PARS2 TUBB3 HSPB1 SEMA6B KRT16 AVPR2 SIGMAR1 TMEM259 DDR1 METTL17 CMAS NPIPB3
HSPD1 MMP17 DIP2A JTB PLK4 TPI1 KRT81 SMARCC1 PRMT5 PTPN14 EGLN2 BOD1L1 DEPDC1B RPS27 CAPZA2 SCARB2 MUCL1 ZMYND8 MTHFD1L SPINDOC NRG1 LYSMD3 PSMD5 GREB1 PGAM4
RNASE7 CLTC LGALS1 STARD3 CEP85L RHEB HDLBP REV1 MUC1 FASTKD4 SARNP PRSS50 LCK SLC9A7 RPS19 POTEF ERBB2 BCAR1 SOD2 CTSO HSPA5 KRT7 PRPS2 TAOK2 PTK6
PMCH TP53I3 COA4 TTC39A TXN2 KPNA2 SAFB ERH RHOA TPM2 PPP1R8 TXNRD1 TRAF4 SYNE4 MT1HL1 KANSL1 GYG2 MFGE8 BLTP2 RPS16 USP7 TPT1 PTPN13 FKBP4 RPAP1
RMND5B ZBED8L NCOA4 TPM1 RRM1 ARHGAP35 ERBB4 SMAD1 INF2 CD44 TPD52 TERF2 CSTF3 SNRPD2 BIRC5 CASC3 LSM4 ING3 MEAK7 B4GALT5 MPHOSPH10 PSMC1 GABRA5 CALCR LMAN1

Gene list: BREAST CANCER CELL
